Organism: Danio rerio
Source: Gene Ontology annotations
Aspect: molecular function
Evidence codes: IBA biological aspect of ancestor; IEA electronic annotation

Genes annotated directly (3):
- ckba: enables, IEA; IBA
- ckma: enables, IEA; IBA
- ckmt2a: enables, IEA; IBA

GO term: creatine kinase activity
Catalysis of the reaction: ATP + creatine = N-phosphocreatine + ADP + 2 H+.
Identifier: GO:0004111
Parent terms: is a kinase activity; is a phosphotransferase activity, nitrogenous group as acceptor
